Relations of Saccharomyces cerevisiae POT1 in curated interaction databases, through Pathway Commons

POT1 interacts with PEX7 (IntAct/BioGRID) [PMID 8670791, 9094717, 9864360, 10087260, 10688190, 18719252 and 2 more].